Organism: Homo sapiens
Source: GTRD 20.06 (part 4 of 7)
Method: at least one ChIP-seq meta-cluster of the factor in the promoter, -1000 to +100 bp from the transcription start site

Bound genes, continued:
ROBO1, OR10G7, ENSG00000223635, FKBPL, RNU6-826P, ENSG00000243538, IGFBP5, P2RX5-TAX1BP3, PECAM1, LINC02033, PMS2P5, AGAP3, SMBD1P, LOC441179, SNX19, RPL23AP89, LOC105370489, ENSG00000213160, MEOX2, AL050343.3, SP8, AL121890.2, ENSG00000259338, CELF2-AS2, TGM6,
GRHL1, ENSG00000271537, DHH-AS1, AC100778.1, RNA5SP377, PDPN, ENSG00000213409, DAAM1, AKAP12, BMP1, DIMT1, ZNF785, SMCO1, GLRX5, ZNF582, SNORD1B, LINC01963, AC119677.1, HAPLN4, IGKV1-6, CDIPTOSP, CSRP1, MICAL3, SMARCC1, BRAF,
CEP44, ENSG00000248621, LOC100289479, LOC105376805, GIHCG, ANKRD26P4, WRN, AC092807.1, RPL23AP97, SNCA, AC009107.1, PIK3C3, TMF1, XPO5, SCG5, MTUS2, AC037441.2, CLP1, COL8A1, PRDX1, GRIP1, ENSG00000253866, AC016405.2, CEP15, DDIAS,
PHOX2B, RN7SL45P, MPP1, TNS1, THAP9, MAGED2, AMOTL1, RNU6-514P, JPH4, RND1, ENSG00000226040, ZNF550, ENSG00000215199, PKD1L1, ENSG00000261002, RN7SL234P, NUP93-DT, PGAM1P5, ANKAR, REV3L, AC025521.1, SLC43A3, SPRTN, ENSG00000277602, LINC01169,
ENSG00000254943, CDONP1, MIR4786, MIR1284, ETV1, ZNF266, FKBP10, ZBTB49, MECR, C1QTNF3, ENSG00000281674, ZNF763, ARHGEF10, LOC645482, MTA2, LINC01275, MAP9, AC079313.2, ENSG00000253961, GMPR, TSC1, RNU4-40P, ENSG00000269763, PDE4B, LINC03040,
ENSG00000258128, TASOR, GIT1, FBXL3, XIAPP1, MED13, VANGL2, UGT1A7, RNF212, ENSG00000248521, ASAP1-IT2, RNU6-881P, ENSG00000243491, BCAR3, PSEN1, NUB1, KRT8P44, TCF4, GPR21, FAM185A, ENSG00000225392, KCNN4, ENSG00000244619, LINC03015, LSP1,
IQCA1-AS1, CCT6P2, EIF4A1, ENSG00000280129, UBE2T, SMIM26, GATA4, DESI1, ILF3, ENSG00000227123, MIR125A, TRIM44, ENSG00000183929, CRIPT, LINC01121, ENSG00000232793, FBXO47, MITD1, TANC2, RPH3A, RPL9P28, SMIM29, ACSL4, MPZL2, POC1A,
DEMA1, AC008897.2, HERC2, STAP2, GRIK3, NKILA, ENSG00000269153, GDPD5, RNASE4, CD99, NDUFA5, ELP1, SP7, ENSG00000232727, ENSG00000116652, MYRIP, AL353771.1, SQSTM1, MCRIP1, AP2B1, RARRES2P5, FLNB-AS1, DDX59, TOMM7, PRKD2,
PLRG1, MAG, PDZD2, ATXN3, LOC100420424, FAM13B, TSNAX, UGCG, ENSG00000262879, BOLA2P2, ENSG00000183055, SNORA54, RN7SKP56, ENSG00000259630, ATP6V0D1, TOMM20P2, POLM, RECQL4, SNORD71, SMARCA5, MOCS1, SPATA2P1, GOT2P1, ZNF511, BLACAT1,
ARL10, ENSG00000254063, AC100778.3, GNL3LP1, LINC02603, ENSG00000255085, AL008626.1, FNDC1-IT1, ARSD, LINC01353, MACO1, C5, PIDD1, ENSG00000258491, PHLDB1, ENSG00000228043, STAMBPL1, OR7E91P, PCYOX1L, MTCO3P16, MIR4697HG, ENSG00000225216, WIPF3, SCDAL, SCMH1,
RB1, ARHGAP44, RAB12, SLC6A15, RSAD1, LDLRAD4-AS3, POLK, AL772337.2, PTH2R, ENSG00000239736, AC025171.5, SHPRH, ENSG00000249347, MED12, ZNF433, LMOD1, ENSG00000213331, TTPA, WDR59, COPE, PLAGL1, RSPH14, PWWP4, DPYS, ERICH4,
PHLPP1, OARD1, B3GALNT2, PRCD, RILPL1, FBXW7, OTX1, MOCS3, CHRNB4, LOC644269, ENSG00000259581, DUSP6, RFKP2, PMEPA1, FLI1, GOLGA2P5, LINC02241, NDUFC2, LYSMD1, KRTAP10-10, ANKRD13C-DT, RNU6-225P, NAA50, MIR3681HG, MIR219A1,
CST11, PTK7, HSPA5P1, ENSG00000232185, UFSP2, ENSG00000256494, TAF1C, PTGIS, RPS2P32, RSRC2, PRKACA, ABHD6, ENSG00000224097, ENSG00000213184, APTX, LOC440180, NFRKB, HMBOX1, KIFC1, YBX1P7, AL357673.2, MIR194-1, RNU2-34P, IQCH-AS1, GTF2B,
LCMT1, CEP192, LOC284788, PORCN, POLR2C, KHDC4, CCNG2, GNAL, OBSL1, MIR4270, SDCBP, ENSG00000259347, ENSG00000244676, GUSBP1, KCNC4-DT, SP140L, ZNF582-DT, ENSG00000239443, EIF3FP2, LINC02957, NEU3, LOC102724511, WDR53, MIR1289-2, CCDC33,
RAE1, MCM4, BIVM, ENSG00000267628, RBM5, COMMD9, ENSG00000232736, C10orf67, ERICH5, TJAP1, JMJD4, LINC02363, OTULIN, AL355581.1, PDE8A, ENSG00000242737, SMG5, RPL41, ENSG00000254944, AC064801.1, LINC02576, LOC101927661, RNA5SP361, MUC20, MCRIP2P2,
PLOD1, NUDT22, AP003306.2, GLYR1, ENSG00000249240, IFT172, LIPA, H3-3B, TRAPPC11, ENSG00000213673, ENSG00000236015, ENSG00000278861, SNRNP70, CAPNS1, SLFN12, ENSG00000237662, ABCC13, CEP43, SLFN13, ERI2, PLEK2, NUCB1-AS1, GGT5, FAM133B, LCT,
LMNB1-DT, RNU4ATAC4P, ENSG00000274259, TM7SF3, ABTB1, ENSG00000280277, AP001267.1, ZNF345, AC074194.1, ENSG00000231793, RNFT1, FBXL13, SNORD50B, OR1J1, ENSG00000251396, ENSG00000196656, EXOC3L2, HECTD1, ENSG00000258996, PCSK5, CLN8, NOC4L, ENSG00000231313, AC068025.1, CYP4F11,
MTIF2, SLC10A3, SESN3, EDARADD, ENSG00000272762, AC103843.1, CPT2, ADGRB3, MILR1, ENSG00000259418, ZSWIM8, NUP107, ENSG00000279067, ENSG00000217372, NFKBIE, AC009137.2, MISFA, NET1, AC015802.4, ETV5-AS1, PSME4, PPDPF, SHC4, ENSG00000234297, TMCO4,
ENSG00000260469, LVRN, GSS, CDC42, ENSG00000225402, CDCP2, SLAMF8, UBL5, C6orf62, CGN, IRX4, LINC01840, NCK2, KRT3, RNU6-1018P, VWA3B, YWHAH-AS1, ENSG00000275772, SRGAP3, CEP57, ENSG00000267001, ENSG00000278324, SERPINB11, ENSG00000279478, SERPINA1,
AP001020.2, ENSG00000243609, NAA50P2, CTBP2P7, AL035701.1, CNN2, NTMT1, HCRT, LOC124907978, ARPP21, NFIC, H2BC4, AC142472.1, TAMALIN, ISLR, BAZ1B, KCNS3, HMGA2, LDLRAD1, ENSG00000237039, GCSIR, PIGH, C5AR1, AC006116.6, ENSG00000250159,
ENSG00000251342, CTSV, ATP2B2-IT1, H4C5, GABRB3, AK8, AP001453.1, ENSG00000270781, PAK5, CLCN3, ALG1L5P, BMS1P10, SFXN3, HJV, AC034102.3, COL19A1, SARM1, ABCB1, DOCK6, RPL17P1, ENSG00000124593, MACROH2A2, ENSG00000223965, RAX2, ENSG00000280189,
ENSG00000232925, CX3CR1, NALCN, SP3, RNF4, RNU1-2, ENSG00000278334, LOC100287014, TMEM145, ITGB5, MAP4K3, RNU6-850P, AC006449.2, MIR4718, ENSG00000232909, MSANTD2, ENSG00000213028, AC069234.5, ENSG00000237722, STX3, LINC00578, BTBD16, ENSG00000218300, KRT12, TNIP1,
ENSG00000260350, AP3S1P1, ENSG00000228897, ENSG00000263020, ENSG00000270409, LLPH, CBLL1-AS1, HDAC7, C18orf32, ENSG00000235082, RUFY3, ENSG00000233170, SLC25A51, ENSG00000256717, GABARAPL2, ENSG00000231684, UBR7, BPNT1, AARD, PRKAR2B, SCGB2A1, MTARC2, CCR6, RPS4XP10, ENSG00000224725,
SLC71A3P, MIR100HG, PVRIG, PTCH1, FAM157D, IGF2, OLIG2, TTC27, ENSG00000250684, RNU6-231P, TTC7A, ENSG00000163156, AC009159.1, RITA1, ENSG00000214178, CDH12, MTF2, LOC124900193, POLB, TRAPPC9, KRT78, DENND3-AS1, ENSG00000259742, TGM4, TPM4,
PGAM1P6, CRTC3, AC069185.1, LINC01482, IBA57-DT, SRP72P1, TADA2A, PMS1, ENSG00000249129, RHOT2, SRRM4-AS1, LOC105376713, MRM3P1, SMC4, ENSG00000233270, ENSG00000248895, ENSG00000254893, TMEM45B, LCN9, PCF11, AOAH-IT1, LRRC23, ZNF300, RPS16P8, NDUFB2,
PNN-AS1, UNC93B5, ANK1, ENSG00000227623, AC022509.3, SAA2, SPRING1P3, KBTBD3, DDX17, SLC22A14, SOX30, C1orf50-AS1, ZNF628, AGPAT3, TFCP2, PRR3, KLHL33, KIF26B-AS1, CYP24A1, GRK3, ZPR1, KPNA5, ENSG00000280607, LINC01777, RNU6-1028P,
SLC30A6-DT, SEPTIN4, RAD51D, RMDN1, ENSG00000236473, TNRC6C, ENSG00000283328, CCDC9, RAC1, RNA5SP492, AVPR1B, ASH1L, ENSG00000250482, FCF1, ENSG00000255397, H2AC12, ENSG00000254502, RN7SL621P, HADHB, ILF2, ALPK2-AS1, ST7L, YBX3, LINC01271, RPL12,
NFE2L3, KRABD3, C3orf18, SCOC, TIMM9, AL158151.3, SRPRA, CSPP1, KIR2DL4, FRMPD4, AXL, AC091736.1, CHKA, ENSG00000225625, AL162724.1, KLHL42, LOC100128362, ENSG00000237360, ENSG00000266486, OR8B8, DHX37, CYTH1P1, SKIDA1, TPPP2, AC138207.1,
FBXO22, FGF13-AS1, KRT8P14, BFSP1, ITPR1, UGT2B7, STARD9, RPS2P6, SGIP1, CHRAC1, EIF2AP3, AP001025.1, RNU7-193P, PFDN5, VAV1, ENSG00000274328, H2BC10, ENSG00000229237, CCDC7, LZTS2, FGD2, EFHD1, SWAP70, ENSG00000255883, LOC100418768,
ENSG00000254780, DONSON, ENSG00000231561, IVD, PDLIM4, SLC5A1, ENSG00000275381, ENSG00000233854, DLG2, SPATA41, CCT6A, APOA2, ZNF213, AL138831.1, ENSG00000232963, XAGE5, ENSG00000250461, COL4A4, ATP6V1G2, UBE2E2-DT, RIC8A, BRD4, RNF175, ENSG00000238290, MIR6790,
ENSG00000255361, ALX4, HNRNPU, TNS1-AS1, AC009065.7, MIR340, USP38-DT, SUPT3H, KCND3-IT1, TRIM27, ENSG00000267312, NSRP1P1, ENSG00000226595, ENSG00000270780, TAF13, LMAN2L, RNF138P2, ENSG00000279749, ENSG00000264845, RNA5SP378, PITPNC1, ENSG00000231920, ENSG00000272443, PIGK, MIATNB,
PRSS16, ADAMTS20, COPA, AL157888.1, VLDLR, ENSG00000228259, ZBTB26, SRPX2, KCNJ15, BICDL2, FLRT2, AC092807.2, ENSG00000273179, LOC728488, ENSG00000145979, ENSG00000264458, SLC12A3, JOSD2, ETF1, YIPF1, RBM28, RPS18P14, AC063976.1, SF3B4, METTL8,
RNA5SP248, PSMD11, AC013553.3, ATF5, GPR156, MICU1, ENSG00000203441, ENSG00000269118, ENSG00000234322, ENSG00000241362, DAP3, GRAMD1C, MXD1, AKT2, CNR1, RNU6-807P, ABCC11, PELI2, ENSG00000279957, RNU6-781P, DNAH3, SCAMP5, ENSG00000224476, RNU6-1209P, BTN2A3P,
SMIM36, MIDN, ENSG00000217416, ENSG00000250347, GLRX, NPAS1, CHLSN, ENSG00000218502, HCG15, ENSG00000248305, ENSG00000205464, LOC101927687, SLCO5A1-AS1, AP001021.2, CYP4F33P, PANK1-AS1, AFAP1L1, CASP4, AC010451.1, FBXL5, ENSG00000235695, PKIB, POLN, MIR6768, ZNF331,
SOX6, ENSG00000280890, BAG2, KGD4, BIRC5, RNU6-87P, RREB1, SLC4A8, LOC124906209, GLB1L3, MICOS10, EPB41L4A, ENSG00000259763, NAV3, ELMO1, PEX12, AC005746.3, ARMCX1, RHEBL1, LOC100130612, GALNT2, TRAJ35, EGFL8, PLEKHO1, AL132656.3,
PRR12, SLC7A7, SLC22A31, SLC38A4-AS1, ENSG00000259709, LTV1, ENSG00000260382, STX16-NPEPL1, AC074237.1, SYN3, PDE3B, AC078776.1, E2F5, TM6SF1, ZNF491, MMADHC, PPP2R2C, PRPF3, APH1A, CCNF, PMS2P4, HNRNPAB, STAT5B, Z95114.4, UBE3D,
ZFAND2B, ENSG00000249465, ENSG00000234770, ENSG00000268589, CFAP119, ENSG00000238139, CD302, BMI1, TEX2, EXOC4, BEND7, ENSG00000270814, KRT18P45, AHI1, ZNF480, PYCR1, ANXA3, ERICH6, AC026787.1, CKMT2-AS1, ENSG00000228522, IAH1, ENTPD3, TFIP11-DT, ENSG00000227241,
AGBL5, ZBTB20-AS1, RIBC2, CSNK1G1, FOXP2, NSG1, CALM1P1, SLC25A30, PPP2CB, SORBS3, ENSG00000227097, SH2D3C, ENSG00000273272, ENSG00000255710, SYT3, DNAJB13, ENSG00000231741, AC125421.1, USF3, CRY2, ENSG00000235095, ENSG00000224948, AC039056.2, SEC11A, R3HCC1L,
FOXRED1, LINC02476, SAA2-SAA4, PCBD1, ARX, LOC124900192, BCL2L1, RPL31P28, CREBZF, ENSG00000280389, ENSG00000242390, Y_RNA, COQ10A, ENSG00000221930, RPL31P22, ENSG00000277129, ENSG00000268849, ISG15, ENSG00000231534, ENSG00000231468, TMEM231, MIS18A-AS1, PADI1, SYNCRIPP1, EOLA2-DT,
IBTK, LRFN3, COBLP1, CCR5, ENSG00000267355, ENSG00000233118, PDCL3, AL391422.3, ENSG00000255515, PNRC1, IGLV1-40, C4orf50, NRXN1, RNPEP, GABARAP, PWWP3A, SLC35B1, SCN2B, UMOD, WDR5B, SNHG4, ENSG00000237126, LOC100129847, AC012531.1, ENSG00000213731,
LUCAT1, SUFU, SMARCA4, COL16A1, ANAPC16, AC079766.1, ENSG00000267166, TFDP1, CCSER2, CTU2, MYO3A, ZSWIM6, IRGM, ENSG00000259712, HOTAIR, AC025257.1, PEAR1, AGO4, ENSG00000247570, WDTC1, CPOX, ENSG00000241473, FTX, LOC107985020, RBM3,
PPCDC, ARHGAP10, BTN3A1, ENSG00000280987, TUBA1B, PCK1, CFAP298, SF3A3, PTPRC, PYM1, E2F3, TGFBR2, CEP85L, KCNG2, MKNK1, GGA3, ENSG00000204872, RGMB-AS1, EXOC6B, VEZF1, GRHPR, NADK, LINC00964, DAGLB, ST13P15,
FLACC1, ENSG00000264281, DDR1, ENSG00000257331, CELSR1, ENSG00000235645, IFT54, ASXL1, EED, NDST1, RTF2, C1orf210, AL022323.4, ENSG00000106540, SLC22A15, SOCS4, TPD52L1, ENSG00000213025, ENSG00000267648, ENSG00000226972, PRND, NCDN, ENSG00000233711, NUBP2, SCGB2A2,
LINC00841, ENSG00000235189, ENSG00000280046, CD300LG, ENSG00000181222, PABPC4-AS1, CGGBP1, TM4SF18-AS1, AC022509.4, FAM13A, LINC02078, NLK, RHNO1, MZB1, LINC03062, THY1, COA3, ENSG00000224936, CHRNB1, ATP5MJ, ADAMTS7P4, TRPC7-AS2, ENSG00000145835, ARNT2-AS3, NES,
CLIC5, ILDR1, LINC00471, RPRML, LIAS, ENSG00000257252, RPL34, RAC2, LINC02731, ENSG00000242736, TMEM268, DUX4L26, AC139718.1, NUDT6, EHD4, RPS27L, HOXA10-HOXA9, DDX49, SOCS5P4, TSPAN19, RNU6-847P, RNU6-1149P, FOXM1, CARS2, ENSG00000258611,
ENSG00000267604, DNAI7, EOGT, GPBP1L1, ENSG00000203397, WDR76, MKRN2OS, ENSG00000249056, ENSG00000253865, ST8SIA6, CDC25B, MIR1244-2, ENSG00000231079, RPS29P14, AC004754.1, ENSG00000250432, TPD52, CT75, KRT89P, KRTAP10-1, MYD88, THBS4, CEACAM19, VBP1, NCKAP1,
SLC6A3, AL662791.1, TGFBRAP1, COL14A1, PGPEP1L, SLC31A1, USP9X, ZCCHC2, LOC124900481, AC022154.1, ENSG00000176659, ALKBH8, DDX50, MIR7-3HG, ENSG00000240427, KRT18P57, ENSG00000264164, POFUT4, ENSG00000228477, RNU6-608P, ENSG00000231565, SMO, HPF1, THPO, EME1,
GPNMB, ENSG00000237879, IL17B, ENSG00000151327, ZDHHC14, ENSG00000237276, PCED1B, AVPR1B-DT, AP005131.1, ENSG00000242520, C1RL-AS1, GPR61, ENSG00000231395, DUSP10, RTKN, LINC02028, RPS13, SNORD45C, SMIM13, AP002433.1, AC015722.2, ENSG00000256917, EXTL3-AS1, AIM2, ENSG00000260014,
TTC38, CEBPZOS, RDXP1, ASH2LP3, MYO1A, RPL21P54, ZNF603P, ENSG00000215802, HDGFL1, ATPAF1, DKKL1, CCL13, AC010980.1, WSCD1, SELPLG, VLDLR-AS1, CTHRC1, AF241728.1, POU6F1, VPS52, ZBED3, MIR4728, TRBV6-5, C1orf167-AS1, AACS,
ZNF341-AS1, NRAV, ENSG00000231480, MRPS9-AS1, ENSG00000278333, RNA5SP162, ENSG00000267592, CDC23, ZSCAN18, SYNPO2, ALK, ENSG00000246851, ENSG00000111850, BCRP4, REXO4, EPHB4, HDAC4, PRC1, GUCD1, CIAPIN1, MIR4755, WWTR1, KLHL31, ERMARD, RN7SL431P,
LOC124904039, ENSG00000240219, SLC35F4, SEMA5A, RPL22L1, GAS7, FBXO45, ATP6V0A4, AC092746.1, GOSR2, ENSG00000230485, MIR148A, ENSG00000279593, SERAC1, B3GALT4, CBLN4, PRAME-AS, ENSG00000259924, ACAT1, CNOT2, YME1L1P2, CEMIP2, RPL15P9, ENSG00000218350, ENSG00000234383,
TMEM260, DLG1, GRID1-AS2, AC023310.4, SUPT4H1, ENSG00000225014, RNU6ATAC41P, LRATD1, U2AF1L4, ENSG00000235008, MGA, ENSG00000233830, THAP12P8, AC007663.3, NUP54, CHMP1B2P, HOXC4, PINK1, GALK2, C3P1, EXD1, ARAP2-AS1, TMEM233, S100Z, RDH10-AS1,
DDX19A-DT, LINC02453, USP2, ENSG00000235738, RNF43, FBXO16, ESRP2, SEPTIN4-AS1, OPA1, MAP3K21, FKBP5, AL592402.1, ENSG00000255115, AHRR, TMEM123, STAMBP, ZNF836, ENSG00000278922, ENSG00000280130, SNORD55, LCP2, SCNN1B, ENSG00000227537, MYO5A, WDR37,
GPR63, TMPOP2, RAD54L2, FAT1, HSD52, PPP2R1A, LOC100130177, AC092295.1, MIR106B, STK3, PRSS1, RNVU1-3, AP001160.3, FZD2, EPC1-AS1, TBCD, LINC01266, RNU6-1163P, RN7SL498P, SINHCAF, C3orf85, Z97205.1, CDKN2D, DLGAP4, ENSG00000272897,
ENSG00000282218, LINC02985, AC005632.3, PROX1, MEOX1, H2AC21, CCSER1, AC093732.1, RPS18, ARHGAP26, RNU6-1154P, SAMHD1, LOC613206, ENSG00000184523, ENSG00000256803, ZNF778, WDR70P1, PSMB3, MAP4K3-DT, AL357568.2, ENSG00000230182, AL158847.1, SNRPN, VTRNA1-1, ENSG00000278181,
DNAH17, H3-3A, TFB1M, PRKRA, GGH, SEC24D, DNAJC13, AVPI1, LOC101927164, CCDC42, ENSG00000259020, WDR33, AC012370.1, LRRC15, MDGA1, ENSG00000273244, LOC101929270, ENSG00000196114, AL592071.1, TAMM41, ENSG00000279884, GATAD2A, LOC105370921, AC087280.2, AC009063.1,
ANKS3, ETV2, ENSG00000279180, LRRC41, ANKRD42-DT, DMAP1, KATNIP, ADAMTS6, AL589923.1, MARCHF6, GRIP2, ZNF890P, TSTD1, MYH14, RNU6-199P, UBXN10, RPL32P3, IPCEF1, IGLV2-33, ENSG00000238150, LINC02872, ENSG00000250061, MIR190B, LTC4S, PRR13,
GCNT1, JMJD7-PLA2G4B, FBXL20, MIR6085, TRMU, CTAGE11P, VSTM5, LINC02774, LOC105373346, UBE2V1P4, CCDC126, PARN, ENSG00000225185, TRPV6, EIF4E3, NIFK, AC091153.4, SQLE, CXXC4-AS1, ENSG00000255900, PPARGC1A, RNF2, ENSG00000256637, ENSG00000253852, DCAF6,
ENSG00000268582, ATP5IF1, ENSG00000258373, KIDINS220, UBA6, TVP23CP3, ENSG00000226212, CCT8, ENSG00000268133, BTN1A1, PLEKHG4, RIBC1, NUTM2B-AS1, RNU2-64P, ECRG4, COG4, YJU2B, SYNE2, C1QTNF1, EVC, SERPINA4, RNU6-92P, ADGRE5, ENSG00000213605, ENSG00000261458,
TMED2, CCDC50, RHOBTB2-AS1, TMEM165, HMGN5, ABHD12, ENSG00000277444, PER3, ENSG00000249776, ACTR3, BCAN, OFD1, AC025262.1, MRM2, RBP1, OR52B6, MS4A6A, H3C7, CDH3, ENSG00000228076, ENSG00000280181, AC098934.4, S100A1, LARP4B, ZNF574,
RB1-DT, PTPN13, SCTR, CCDC162P, CCNE1, STRADA, WDR4, ENSG00000249288, SNORD15A, MRPS33, CARHSP1, IL32, MCM2, HSP90AA1, ENSG00000229703, Z98884.1, CECR2, ENSG00000257402, RN7SKP30, NECTIN1, ENSG00000229186, CENATAC, ENSG00000234664, ENSG00000234323, ESCO1,
ZFPM1-AS1, ENSG00000215034, ENSG00000233383, GADD45G, LTAP1, MGST1, ENSG00000228624, SERPINB8P1, SEC13, KCTD15, PDE6A, REXO5, ENSG00000259652, ENSG00000253111, ENSG00000280220, EEF1B2P5, SPC25, CACNG2, ENSG00000240132, ENSG00000269961, SVIL, ENSG00000260776, VPS11, TMBIM4, SERPINI2,
NOP2, MIR155HG, MRPS15, LATS2, ENSG00000214602, LINC02556, LAPTM4A, CAPN12, MIR299, PPP4R1, EML6, LINC02688, LINC02037, ENSG00000269388, KRTAP1-4, SSBP3, UBN1, AC104066.3, AP003170.4, MON1A, TNXB, AC020891.3, AC011995.1, AC023794.5, PELO,
ENSG00000230538, B4GALT5, OR7E12P, RN7SL165P, PDE4DIPP6, TRIM69, ENSG00000231031, AGAP2-AS1, AC011676.1, RPS2P17, ENSG00000270713, ENSG00000141028, INHA, KNTC1, ENSG00000279925, ENSG00000267395, ENSG00000213569, ENSG00000267778, FAM133GP, AC005162.2, AP4S1, SPTBN1, ENSG00000226005, AL353708.3, RBAK,
CELA3A, RGS5, AP001007.2, SLCO2A1, ENSG00000258082, DCLK2, ENSG00000223650, ATL2, MIR410, MDS2, STMND1, CSNK2A1, ENSG00000259286, LINC02506, ENSG00000169093, ZC3H7A, DDX43P3, ASTN1, ENSG00000255054, CRACDL, ENSG00000253385, BMP7, DERL2, COPB1, CS,
CACNG6, KRT83, FOXK2, LOC124900372, SPMAP2, ENSG00000244513, ENSG00000253329, RNF150, AL137027.1, TBPL1, ENSG00000262400, ITGA8, CALD1, RTN2, ENSG00000223475, FAM220A, AGGF1P6, ENSG00000239227, ENSG00000204183, MRPL40, AL365258.1, PIAS3, ENSG00000237836, STARD3, AC022784.6,
UTP14A, LINC01411, ABHD2, TNFRSF17, PRSS36, DPY19L2P4, PAK3, MYOM2, HNRNPD, SLCO5A1, ENSG00000278582, ADD3, ENSG00000224043, CACNB1, PLXDC1, STAT3, ENSG00000271569, ITGAV, ENSG00000250848, RN7SL310P, TTC33, ENSG00000253338, CRIPTO, FZD5, ENSG00000257896,
ZNF17, AC092171.4, CD44, ENSG00000259304, ENSG00000214900, TMUB2, AC068789.1, ENSG00000224896, TMEM144, IGFN1, ABCA13, CDK2, ODF2, ENSG00000232097, SYNCRIP, ENSG00000225613, ALDH3B2, TAFA2, KCNIP4, ENSG00000226666, GUK1, ENSG00000251619, PSPH, ENSG00000259318, ENSG00000249844,
ZNF569, ASRGL1, AC005696.1, ADAM19, MIR4472-2, LOC100286997, RPS7P11, AC083841.2, BICD2, VASP, ANKRD16, AP005121.2, CMKLR1, LINC02105, DEPDC1B, TCF7L2, ECE1, AC005625.1, SDCCAG8, AC020900.1, ENSG00000279326, METTL9, NDUFA2, AL161669.3, SDC3,
LINC02837, ERCC5, RNU4ATAC15P, KCTD13, HPSE2, ENSG00000259080, PSMG2, LOC105377730, SAA1, RAD51, DERA, UBOX5, LOC100422106, ENSG00000235105, LOC124901189, ELF2, ENSG00000260795, RASAL1, CTNND2, FCRL4, PRIM1, TRNT1, ENSG00000225193, HERC6, MIR5089,
LINC01132, TMEM248P1, TDRD12, OSCAR, RNGTT, BRINP2, ENSG00000239432, ITGA3, HIF1A-AS3, RPS19P1, TRMT1, H2BC14, MLYCD, SYSRN, AL358473.1, LOC100419515, TOMM40L, PRSS3P3, ENSG00000228532, MIR6499, KPNA1, RASSF2, DEAF1, SLC16A14, ENSG00000261303,
AMT, RNU7-115P, AMPD3, EIF2AP1, UBE2M, IL1R1, NOTCH3, DYNLT5, PIAS1, ATP11A, BRCA2, ENSG00000227747, ENSG00000233674, ENSG00000200243, HACD1, ARHGAP36, RN7SL494P, AL583839.1, NRIP2, GNAI1, ENSG00000233588, H3Y1, SIPA1L3, ENSG00000270228, DDTP1,
ENSG00000226226, RNVU1-4, PPP1R3B, AL596244.1, NNT, NAALAD2, ENSG00000235790, OR4F13P, AC104417.2, LOC124902995, ENSG00000228657, TTL, ENSG00000237352, TRAV3, AC007906.1, RPL27, KCNIP1-OT1, C6orf136, ENSG00000254929, RPS7, RPL21P128, ZNF221, LYRM7, SPEF2, ENSG00000260537,
LOC124903387, TNPO1, ZNF33A, COX10, SLC38A7, PPP2R5CP, ZDHHC18, DNM1, MIR6074, HSPB8, ENSG00000266397, ENSG00000159216, HOXA11-AS, NRGN, ENSG00000250354, RNU2-4P, CCDC157, ENSG00000225253, TMOD4, ENSG00000254388, MYH10, ENSG00000254104, AL132765.2, CLEC4C, XPR1,
DNAJC5G, XNDC1N, CLASP1, ZNF570, S100A16, ENSG00000233827, NCOA2, SNAP29, EIF3J-DT, ENSG00000224448, DANT2, AC092336.1, MAK16, TRIM68, ENSG00000250966, PICK1, HLCS, SIL1, PALS1, FA2H, ZNF260, PNPLA8, LINC01973, RNA5SP77, ENSG00000220635,
ADAMTSL2, AL031775.2, EMX2OS, MIR4639, RNF182, DUTP3, TMEM74, F3, WWP1, ENSG00000260249, ENSG00000219565, DPP4, TMEM120B, SRP14P2, ANKRD50, RLIM, MESD, BTD, TJP2, LINC02199, TAS1R1, LOC107985433, IGLV7-46, AACSP1, RPS27P16,
WNT1, TBL2, ENSG00000278991, ENSG00000215288, ZNF460, KANSL2, ZBTB6, AC008641.1, GPALPP1, LINC01455, SNX4, TTLL3, KLHL13, ENSG00000257021, MIR5092, XRCC2, CHRM1-AS1, ENSG00000271361, MIR548AU, ENPP1, GATA6-AS1, HYPK, SPIN2P1, TBC1D9B, ST7-AS1,
ENSG00000279748, LOC101929104, GCC2, LINC02454, ENSG00000255236, ENSG00000270710, POLH, AP001267.2, SENP6, NDUFV2, ENSG00000272752, AC138230.1, CFAP44, MCMBP, AC090510.2, AL136301.1, ENSG00000213655, RNF157, GAS5, MXI1, WBP1LP5, SPACA9, AC242426.2, NQO1-DT, AL353803.2,
IGF2R, LINC01280, LOC124900504, EGFLAM-AS4, ENSG00000248587, XIAP, REL, SRSF11, RPL5P18, ENSG00000122872, EXOSC7, ZNF516, AL359921.1, PPCS, SNORA28, ZNF217, LIG3, C5AR2, ENSG00000267797, UTS2, ENSG00000267557, FAT3, PDE3A, SLC41A1, RPL19P1,
RNU6ATAC2P, NANOG, PHF12, DOCK5, EMC3, ENSG00000237438, ENSG00000228184, AC009163.7, RBM20, HERC2P2, ENSG00000239539, NIN, CDK12, RNA5SP84, AP000769.2, AC091133.3, RNU6-549P, E2F6, AURKBP1, RDH12, ZNF805, HOXA-AS3, KRT18P13, SH3BGRL3, ACSL3,
ENSG00000260018, PDPR2P, SEC62, AC048382.6, GPR84, CREG1, LOC124902573, SYT4, CLUL1, TBC1D22A, NTM, NOL4L-AS1, PACRG, EIF3IP2, AL031118.1, MIR34AHG, ENSG00000233483, RHBDL3, GRIA3, LOC105274304, TMEM267, ENSG00000268750, GALNTL6, ENSG00000214825, DNTTIP2,
ENSG00000254240, SUV39H2, BTBD1, POMGNT1, ENSG00000214584, MAN1C1, MIR6124, ATF6B, SCUBE1-AS1, MAGI3, ARL6, EXOSC2, PRKG1, MIR8083, ZNF410, ALDH1L2, AC019254.1, LINC02609, FMR1, PLA2G6, ARHGAP27, KLF4, SFXN5, ELOC, SLC4A1,
LINC01902, LILRB1, RNVU1-23, CYP2D6, TVP23A, AL137246.1, LOC124904640, CIMAP1C, PLA2G4B, BLVRB, TAF6L, AKAP2, MAP2K6, ENSG00000265257, AC004257.1, CFAP161, CENPC, REPIN1, PDE6D, RBM26, BCAR4, CCDC91, C5orf15, ZFYVE1, MPDU1,
CD63-AS1, GAA, ZNF662, ENSG00000175779, ENSG00000248668, ENSG00000228007, GALNT7-DT, ENSG00000227702, PLCD3, ZNF780B, POP4, GCNT2, LOC101929308, ENSG00000235062, BBIP1, INAVA, STAG3L3, ENSG00000270381, STX11, AC017116.1, NCR1, RNU6-272P, PDCD4, LOC100967223, RNU6-1083P,
CANX, NFATC2IP, CCNI, ANKRD40CL, FAM133EP, NCAPH2, MIR3167, RPL37P18, BMS1P4-AGAP5, LRMDA, PEX1, LINC01098, SIGLEC8, USP22, RABGGTB, RUMY1, AL161640.1, RNU6-190P, SUN1, AC002465.1, UNC5CL, ENSG00000216775, CPT1A, BRK1, BOC,
KLHL32, RBMS2, TMEM79, RNU6-389P, MADCAM1, SND1, SEMA6D, RIIAD1, GLB1, SLC18A1, TTC7B, ABCA3, ATRN, STAT2, RNU1-38P, ZNF256, SYT5, KRT18P59, KDM7A, NPHP1, KIF14, SPRYD4, AXIN2, STAU1, AC091180.3,
ALG9, ENSG00000250816, GBGT1, ENSG00000223398, DNAJA2, ENSG00000232508, ENSG00000213549, LOC100421658, C1orf52, LINC00658, F11-AS1, GSTA4, BEND4, CCER2, ZNF484, ENSG00000229173, LINC01339, ENSG00000258633, ENSG00000247317, NEK7, IZUMO1, IFT81, DSCR4, SH2B2, ZFR2,
DCST2, EPCAM, RMC1, PTPN4, ARNT, MCM8, CTDP1, MTND2P7, AL445531.1, ENSG00000279929, NAP1L4, METTL18, PAWR, RBM39, TFPT, TRBV6-1, FCRLB, IFT46, ACP2, NCOR1, IMPA1, ENSG00000264187, CAV2, NELFCD, MIR7843,
ENSG00000265179, ITGAL, CCS, MIR4317, AC004920.1, LRRC49, TARID, HEATR3, ENSG00000234261, GHR, COL1A2, LOC729141, LOC100128993, ENSG00000177855, PLEKHA8P1, ENSG00000213189, EPS8L3, EMG1, SLC25A3, AP000842.1, PIKFYVE, ENSG00000233246, KATNAL2, ENSG00000204253, CRISPLD2,
ENSG00000213228, HS6ST1, LOC101927237, MRAS, RWDD2B, MIR3200, ENSG00000267598, LOC100131465, DDHD2, DEFB133, LOC124900269, EPG5, ITGA4, ST8SIA6-AS1, ENSG00000255377, TCEAL1, ENSG00000233229, ENSG00000273299, ENSG00000259316, SPATA24, KIF16B, UTS2B, EPHA4, IP6K3, LANCL1,
KCTD19, BOLL, AC113398.2, RNU6-805P, SLC22A1, ADGRL4, OR52A5, CAMK2B, AL022323.2, LEO1, TWSG1, EHMT2-AS1, KRT19, UBE2F-SCLY, RN7SKP239, MIOS, ENSG00000214821, ZNF541, DENND2B, NCF2, LINC00853, ZNF512, CDAN1, NT5E, RN7SK,
ENSG00000233352, ADAMTS7P1, TRAM2, MIR6859-1, KRT73-AS1, ALDH4A1, LINC02594, AL391497.1, ENSG00000237127, AL079307.2, FAM135A-AS1, SRARP, ENSG00000227540, NDE1, RAB33B-AS1, BEST1, ENSG00000241810, ENSG00000231655, LRRFIP2P1, BICD1, LOC107986237, ENSG00000283142, BLCAP, AL355297.3, AC116348.3,
ENSG00000278041, TIGD1, PSMA4, HRH2, ZNF473-AS1, POU6F2, TATDN1, CD101, MIR4435-2HG, RSL1D1, FAM99B, RNA5SP174, RAPGEF3, AL138831.2, NDUFV2P1, AL136115.2, ENSG00000122043, KPNA4, SLC35D4, STAT5A, EMB, LOC124904802, TPTE2P7, ENSG00000258288, KLHL3,
APLN, UTRN, LOC101926964, MIR4487, ZBTB43, ENSG00000278020, ENSG00000259570, ENSG00000279033, LOC100533679, AC002347.2, MTND3P10, ACVRL1, CASP8, SLC35G2, FHL3, ENSG00000265262, MACROH2A1, AL117335.1, ZSCAN23, LOC105379224, SAFB, JDP2, RNFT1-DT, AC005225.3, ENSG00000269119,
FIGNL2-DT, ENSG00000243995, MYO1B, TARS3, LITATS1, ENSG00000224277, ENSG00000213761, ICA1L, AC099344.2, ENSG00000280354, CAPN2, RABGEF1, DAPK3, FARS2-AS1, CEP97, ENSG00000248949, DNAJC27-AS1, ENSG00000279179, TESPA1, MUC1, KIF2B, PNOC, LRRD1, SNORD58B, SARAF,
STAG2, RPL3, RPL13AP11, AC022392.1, TRBD1, MIA3, ATP8A1, PPP5C, AL117348.1, MIPEPP3, RNU6-307P, AC008991.1, ENSG00000249876, HMGB3P4, ABL1, AL133268.2, LINC01972, ENSG00000229840, AC022395.1, PIAS2, ATP9B, ENSG00000242771, RIPOR1, ZBTB2, ZMAT1,
PPP2R5B, LINC00261, AP000907.2, SSPN-AS1, ZRSR2, GOLGA2, UBE2V2, ENSG00000225879, GTF3C5, ENSG00000254887, LINC02108, IL7R, GPD1, CTAGE14P, ENSG00000273398, RPS2P42, ENSG00000230084, SCAND3, TNNT1, RNU6-765P, MYL6B, KPNA2, SPAG9, HTR2C, ENSG00000260576,
PLXNC1-AS1, ENSG00000269014, ENSG00000259375, OTP, GTF3C6P3, NEK11, SNTG2, LENG9, ENSG00000251940, PSG8, ENSG00000197214, S100A11, LOC101927413, PELI3, ENSG00000227775, MIR9-3HG, ENSG00000230243, OSGEPL1, ENSG00000186854, RAB27A, ENSG00000214743, SPTBN4, ENSG00000279277, LOC101928618, LIMD1

Factor: WT1 (WT1 transcription factor)
